microRNA set: PDXK
Species: Homo sapiens
Database: miEAA, miRTarBase mature

microRNAs (45):
hsa-miR-3619-5p, hsa-miR-1252-5p, hsa-miR-769-5p, hsa-miR-221-5p, hsa-miR-34c-5p, hsa-miR-6868-5p, hsa-miR-4291, hsa-miR-3926, hsa-miR-6864-3p, hsa-miR-34a-5p, hsa-miR-744-5p, hsa-miR-3187-3p, hsa-miR-92a-3p, hsa-miR-449a, hsa-miR-193b-3p, hsa-miR-651-3p, hsa-miR-6124, hsa-miR-214-3p, hsa-miR-4435, hsa-miR-4433a-3p, hsa-miR-6500-3p, hsa-miR-761, hsa-miR-409-5p, hsa-miR-4538, hsa-miR-4467,
hsa-miR-548au-3p, hsa-miR-4453, hsa-miR-8073, hsa-miR-4768-3p, hsa-miR-4701-5p, hsa-miR-588, hsa-miR-3614-5p, hsa-miR-24-3p, hsa-miR-16-5p, hsa-miR-3190-3p, hsa-miR-4533, hsa-miR-4786-5p, hsa-miR-484, hsa-miR-3672, hsa-miR-760, hsa-miR-3202, hsa-miR-449b-5p, hsa-miR-548s, hsa-miR-922, hsa-miR-4690-5p
